Organism: Mus musculus
Source: Alliance of Genome Resources curated wild-type expression
Aspect: anatomical structure

Genes expressed here (12):
- Acta2 (actin alpha 2, smooth muscle, aorta): (TS26, immunohistochemistry) PMID:37278766; (TS28, immunohistochemistry) PMID:37278766; 2 more
- Adamts15 (ADAM metallopeptidase with thrombospondin type 1 motif 15): (TS28, immunohistochemistry) PMID:24220035
- Arhgef12 (Rho guanine nucleotide exchange factor 12): (TS24, immunohistochemistry) PMID:14513355
- Gfra4 (glial cell line derived neurotrophic factor family receptor alpha 4): (TS28, RNA in situ) PMID:10860579
- Kif26a (kinesin family member 26A): (TS28, RNA in situ) PMID:19914172
- Kit (Kit proto-oncogene receptor tyrosine kinase): (TS28, immunohistochemistry) PMID:28454120
- Lims1 (LIM and senescent cell antigen-like domains 1): (TS24, RNA in situ) PMID:12651156
- Lims2 (LIM and senescent cell antigen like domains 2): (TS24, RNA in situ) PMID:12651156
- Lmo4 (LIM domain only 4): (TS28, immunohistochemistry) PMID:15805422
- Mylk (myosin, light polypeptide kinase): (TS28, RNA in situ) PMID:11121372
- Tac1 (tachykinin 1): (TS27, immunohistochemistry) PMID:16142452
- Trpv1 (transient receptor potential cation channel, subfamily V, member 1): (TS27, immunohistochemistry) PMID:16142452; (TS28, immunohistochemistry) PMID:16142452

Structure: colon muscularis
Identifier: EMAPA:27383
Parent terms: is a gut muscularis; part of colon
